variable depigmentation
Mus musculus, Mouse Genome Informatics, Mammalian Phenotype annotations of single-gene genotypes

absence or loss of normal pigment in the skin in various and irregular patterns

Identifier: MP:0010016
Synonyms: vitiligo; white skin spotting
Parent terms: is a abnormal skin pigmentation

Genes whose perturbation gives this phenotype (9):
- Atp7a (ATPase, copper transporting, alpha polypeptide): Atp7a<Mo-ml>/Atp7a<+>
- crsp (cryptorchidism with white spotting, deletion region): crsp/crsp PMID:11353515
- Ctla4 (cytotoxic T-lymphocyte-associated protein 4): Ctla4<tm1All>/Ctla4<tm1All> PMID:16882704
- Ednrb (endothelin receptor type B): Ednrb<tm1Ywa>/Ednrb<tm1Ywa> PMID:8001159; Ednrb<s>/Ednrb<s>
- Kit (Kit proto-oncogene receptor tyrosine kinase): Kit<W-1Bao>/Kit<+>; Kit<tm3Ber>/Kit<tm3Ber> PMID:15067126; Kit<tm2Ber>/Kit<tm2Ber> PMID:15067126; 3 more
- Mitf (melanogenesis associated transcription factor): Mitf<mi-vit>/Mitf<mi-vit> PMID:3578491
- Pax3 (paired box 3): Pax3<tm3(Pax7)Buck>/Pax3<+> PMID:15132998
- Tas2: Tas2/Tas2<+>
- wn (white nose): wn<J>/wn<J>
